Organism: Homo sapiens
Source: miEAA, NPInter mature

microRNAs (1):
hsa-miR-615-3p

microRNA set: ZC3H3
